Organism: Mus musculus
Source: MSigDB 2026.2.Mm, GO biological process

Members (61):
- Egr1 (early growth response 1)
- Pycard (PYD and CARD domain containing)
- Naip5 (NLR family, apoptosis inhibitory protein 5)
- Clec7a (C-type lectin domain family 7, member a)
- Hk1 (hexokinase 1)
- Ifng (interferon gamma)
- Smad3 (SMAD family member 3)
- Nlrp6 (NLR family, pyrin domain containing 6)
- Malt1 (MALT1 paracaspase)
- Casp1 (caspase 1)
- Ager (advanced glycosylation end product-specific receptor)
- Rela (Rela proto-oncogene, NFKB subunit)
- Ccn1 (cellular communication network factor 1)
- Tnf (tumor necrosis factor)
- Stat3 (signal transducer and activator of transcription 3)
- Usp50 (ubiquitin specific peptidase 50)
- Hspb1 (heat shock protein family B (small) member 1)
- Tlr4 (toll-like receptor 4)
- Ifnar1 (interferon (alpha and beta) receptor 1)
- Lilra5 (leukocyte immunoglobulin-like receptor, subfamily A (with TM domain), member 5)
- F2rl1 (F2R like trypsin receptor 1)
- P2rx7 (purinergic receptor P2X, ligand-gated ion channel, 7)
- Ccl19 (C-C motif chemokine ligand 19)
- Nlrp1a (NLR family, pyrin domain containing 1A)
- Casp4 (caspase 4, apoptosis-related cysteine peptidase)
- Panx1 (pannexin 1)
- Nlrp3 (NLR family, pyrin domain containing 3)
- Nek7 (NIMA (never in mitosis gene a)-related expressed kinase 7)
- Stmp1 (short transmembrane mitochondrial protein 1)
- Nod2 (nucleotide-binding oligomerization domain containing 2)
- Inava (innate immunity activator)
- Hmgb1 (high mobility group box 1)
- Ripk2 (receptor (TNFRSF)-interacting serine-threonine kinase 2)
- Myd88 (myeloid differentiation primary response gene 88)
- Gbp5 (guanylate binding protein 5)
- Tyrobp (TYRO protein tyrosine kinase binding protein)
- Isl1 (ISL1 transcription factor, LIM/homeodomain)
- Tlr8 (toll-like receptor 8)
- Wnt5a (WNT family member 5A)
- Casp8 (caspase 8)
- Fzd5 (frizzled class receptor 5)
- Il6 (interleukin 6)
- Ccl3 (C-C motif chemokine ligand 3)
- Cd36 (CD36 molecule)
- Il17a (interleukin 17A)
- Gsdma3 (gasdermin A3)
- Ccr7 (C-C motif chemokine receptor 7)
- Tlr2 (toll-like receptor 2)
- Ifi207 (interferon activated gene 207)
- App (amyloid beta precursor protein)
- Lpl (lipoprotein lipase)
- Gsdmd (gasdermin D)
- Camp (cathelicidin antimicrobial peptide)
- Nlrp1b (NLR family, pyrin domain containing 1B)
- Jak2 (Janus kinase 2)
- Aim2 (absent in melanoma 2)
- Nlrc4 (NLR family, CARD domain containing 4)
- Mefv (Mediterranean fever)
- Nod1 (nucleotide-binding oligomerization domain containing 1)
- Tlr6 (toll-like receptor 6)
- Ccr5 (C-C motif chemokine receptor 5)

Set: GOBP_POSITIVE_REGULATION_OF_INTERLEUKIN_1_BETA_PRODUCTION
positive regulation of interleukin-1 beta production
Exact source: GO:0032731
